Organism: Homo sapiens
Source: Enrichr library lncHUB lncRNA Co-Expression
Set type: genes whose expression correlates most with the named gene across public RNA-seq samples
Resource: https://amp.pharm.mssm.edu/lnchub/

Genes (100):
ABCA13, ABCC3, ABCC5, ABHD17C, ACTL6A, ADAP1, ALG3, ATP10B, ATP11B, B4GALT4, BAIAP2L1, BCL2L15, CAPN15, CAPN8, CDCA7, CEACAM6, CHAC2, CKMT1A, CKMT1B, CNOT11, CORO2A, COX19, CTSE, CXCL17, CYP2S1,
DNAJB11, DPY19L1, DQX1, DTX2, ECT2, ELF3, EPS8L3, ESCO2, F11R, FEZF1, FGFR3, FSAF1, FUT2, FUT3, FUT5, GALNT3, GPR35, GPX2, GRIN2D, INAVA, IQGAP3, ITPR3, JPH1, KCNK1, KIF18B,
KLF3, KLF5, KRTCAP3, LAD1, LLGL2, LMNB2, LPCAT4, LSG1, MALL, MCU, MFHAS1, MST1R, MUC4, MYH14, MYO19, NHSL1, NSD2, OTX1, PDX1, PELI1, PLA2G10, PLCB3, PLS1, POF1B, RAB25,
RAB5IF, RAPGEFL1, RFC4, RNF145, SACK1E, SFTPB, SGPP2, SH3RF2, SIRT7, SLC35G1, SOX21, SPACA4, TAS2R38, TFRC, TGIF2-RAB5IF, TLCD3A, TMC5, TMEM44, TMEM45B, TMPRSS4, TNFRSF11A, TOR4A, UGT2A1, VSIG1, WFDC10B

Set: FEZF1-AS1
